Organism: Homo sapiens
Source: Harmonizome dataset Rummagene Transcription Factor Associations 2026
Set type: transcription factor
Association: gene-transcription factor associations from automated text-mining of biomedical literature
Measurement: association by text-mining

Genes (73):
ABCC5, AKNAD1, BHLHE41, CARMIL2, CCDC180, CCND3, CDC50A, CDH23, CHD7, CMC2, COL11A1, CSMD3, DACH1, DBH, DCHS2, DOCK4, DOCK6, DUSP2, ETS1, FASN, FRMD8, GFRA1, H1-2, H2BC11, HAUS6,
HNRNPU, IGFN1, IGLL5, JCAD, KIAA1958, KIF2C, KRAS, MBD1, MEPCE, MRPL4, NDNF, NFRKB, NHSL1, NLRP3, NR4A3, NRG1, NUP210L, OMA1, PAX5, PCLO, PIK3CB, PRPF40B, PSAT1, PSMA3, PTBP1,
PTCHD4, RHOA, RMDN2, ROBO1, RPS8, RYR1, SGK1, SLC39A7, SNED1, SPEF2, SPRR2G, STAB2, STRN3, SYK, SYVN1, TGFB3, THBS4, TK2, TMSB4X, UGCG, WDFY3, WDHD1, YIPF6

Gene set: PMC11625982-AJH-100-10-s001.pdf-86-ZBED1_ZBED1
Study: PMC11625982
